Relations of Homo sapiens LRRC8A in MSigDB transcription factor motif sets, through Pathway Commons

LRRC8A has its expression controlled by AR; ATP12A; ELF1; MECOM; NF1; NR3C1; RFX1; RORA; TLX2; ZEB1.